Set: urinary bladder cancer cell line
Species: Homo sapiens
Database: Harmonizome dataset TISSUES Text-mining Tissue Protein Expression Evidence Scores
Set type: tissue
Association: protein-tissue associations from automated text-mining of biomedical literature
Measurement: association by text-mining

Genes (724):
HRAS, NBL1, CASP3, TP53, HEPACAM, AKT1, TMED5, BIRC5, CDH1, CDKN1A, CCND1, BAX, CCDC18, CDK2, MMP9, ELAVL3, DCAF11, CCNB1, ANXA5, GALNT1, LRIG3, CPSF2, CDC25C, CASP9, HMGN2,
IFNL2, UPK2, PODN, UPK1A, DNMT1, CDK4, CT47A9, EIF3G, FGF1, EGFR, TNFSF10, CPSF3, ANKRD11, XIAP, CDK1, MMP2, CDKN2A, PARP1, BCL2L1, CD6, UPK1B, BIRC7, PTGS2, TUG1, FN1,
DNA2, NAT1, IGKV3-20, MIR145, UCA1, SFI1, EVI5, UPK3B, COL18A1, CASP8, SOCS4, C1QTNF6, SOCS7, ERRFI1, CSF2, PXN, RNH1, STAT3, FZD8, IFNA6, GSTP1, MIR133B, MIR100, CD27, BCLAF1,
BCL2, HMGN5, CDKN1B, CDH2, CSTF2, CA6, IFI16, HYAL1, SRSF1, ANKRD6, GOLGA5, MTOR, CASP2, MCM2, ERBB2, ZHX2, NDRG1, WEE1, PRB2, SERTAD1, IDO1, DOCK1, CSF3R, IFNA1, DPPA4,
MCRIP2, PML, TNF, USP22, PCNA, MET, MED19, ILK, EIF3M, JUN, HSP90AA1, MCM7, RGMA, CLINT1, CHUK, HDAC9, PHLPP2, BRAP, XPO5, CKAP4, CFC1, CRK, UPK3A, KDM5B, IL2,
RB1, IL6, LYPD3, PTEN, AK3, TUBA1B, CPSF1, CDC6, GPC1, DNMT3B, FGFR2, SLC7A5, CEACAM1, SRC, TYMP, CRBN, MICB, HGF, TLR4, MTA1, SPAM1, AIFM1, DNMT3A, IK, ANXA8,
MAPK14, PPP1R13L, TNFRSF1A, FGFR1, MLH1, PPARG, TERT, MYL11, IL3, UNC5A, FOXQ1, PLCE1, DEFB1, RASSF1, ING4, HBEGF, SLC23A2, HSPA9, IL20RA, HBA1, ESR1, FGF2, CA9, PDZD2, CSF3,
HBA2, BMP10, ZBTB7A, FABP4, RBM3, KIR3DL1, KRT8, TMEM51, CDC7, SCIN, PPP3CA, DIABLO, PDPN, RAB25, SERPINB5, MORF4, CDK6, PLS3, B3GALNT1, MYL12B, NBN, TIMP1, HARS1, UBIAD1, CAT,
RPL5, IL1A, MIR19A, EIF2AK3, ABCG2, BNIP3, CD82, SAMM50, IL1B, IFNB1, FADD, MIR96, RALB, MCM5, MAP4K1, TIE1, BID, KRAS, CNTN2, MDM2, SCO2, IGF1R, SH3GL2, TGFBR3, MEFV,
HIF1A, MAD2L2, BTC, FAXDC2, RALGDS, COL5A1, SPR, PLAU, BRMS1, CCNH, MMP1, MAPK10, TPX2, BECN1, BRMS1L, CIRBP, AHRR, CD44, MZF1, KRT18, MIR214, CAV1, CNTN3, MALL, COL11A1,
RNF112, CTNNB1, ADORA2B, ESRRB, ZFX, FHIT, ICAM1, CASP7, NQO1, POR, MT3, IFNA2, SKP2, MYEOV, ZYX, F3, MUC7, CGB7, CGB5, TFPI, CGB3, CGB8, CTSB, CXCL8, NUMA1,
ART1, TIPARP, GSTM2, EREG, LUC7L3, KCNK10, NF2, PPM1D, MSN, HGS, CNOT1, F7, ARHGAP35, PLEKHB1, MAP2K3, HAT1, FGFR3, FNBP1, SAA4, POU6F1, EIF4EBP1, THBS1, PRAMEF12, IRF9, EOLA2,
STAM, DAPK1, ID1, PPARD, CD74, NPHS1, LOX, EFNA1, APAF1, ODF1, TSPO, FGA, ROCK1P1, DACH1, AKT3, HIPK2, RPE, CCL22, COX5A, NFKBIA, ROCK1, PLG, POU3F3, GPI, LRRC28,
VEGFA, SERPINB2, MANEA, NRG2, AREG, FOXG1, SLC27A3, FASLG, MIR10A, TACC3, HPGD, TNFRSF10B, TRIP10, HMBS, ABCB6, KRT10, HAS2, HAS1, ERV3-1, MYCN, SOD2, FOXO3, KDR, TYK2, UNC5B,
AMELY, AMELX, DNTT, NOS3, POU3F2, HNRNPAB, EPHA2, S100A11, ERCC4, NBPF8, NR2C2, DHCR24, VCAM1, VEGFC, LRRC4, SPG7, PODXL, OR2AG1, RPS24, SEPHS1, EPAS1, TFRC, KRT7, IL21, CPM,
PSMC6, HMGB1, CSK, HOXB2, TNFRSF10A, STK24, IGFBP7, ENTPD5, PTPRN2, FGF9, OCLN, DDX46, SPINK1, HNF4G, CEP43, CLEC3A, ABCF1, IL17F, DAG1, JUP, NR1I2, SELE, LTA, PTPRF, AP4M1,
CLEC2B, CLEC10A, PTPN13, DUSP1, GPX1, PRDX2, TRPV2, AMFR, PYM1, ALDH1A2, FLT4, DKK3, CASP10, PRIMA1, GPX4, FGF4, GPX5, XRCC6, LPO, EDN1, EVC, FLT1, ZNF175, REST, ERMAP,
ERBB4, KRT13, AQP7, LALBA, CHST7, BTG2, CYBB, GJB2, B4GALT5, SMARCAD1, CFLAR, SERPINE1, RPS6KB1, XPC, PTGER4, EDNRB, ATR, ATP5PF, SIRT1, TJP1, MIF, DNM2, STK26, PRKDC, ENTPD2,
RAPGEF1, TPBG, NCOR1, DDAH2, MYBL2, C4A, PTK2, SOCS3, CXCL10, EBAG9, SLC7A3, CD226, TRAPPC10, PLPP1, ITGA3, PLD2, YRDC, CDK5RAP3, FBLN1, HEMGN, CADM1, SPTA1, MRPL58, MBTPS1, CHST3,
EFNB1, NFKBIB, COL12A1, FUT1, TRAF2, HSPA8, CD33, CSF1, E2F3, USP9X, CMAHP, IGHV3-30, PRDX1, AHR, CX3CL1, SERF1A, SERF1B, PCSK9, ELP2, KLK2, ALB, CDC25B, KCNK9, ECE1, HAS3,
PPP2R2A, SLC7A2, CAMK2B, DROSHA, TRIM22, MAPK12, TBX3, SYMPK, DDX21, RAP2B, RAB1B, TCL1A, SAR1A, ARF3, ST8SIA6, CDK7, CRIM1, KNG1, RPL7A, MAGED1, CCL2, HMOX1, ADAM10, SORT1, NPM1,
CX3CR1, COL4A3, PPP1R12A, SERPINC1, DSP, PCDH1, DECR1, RALA, CRKL, NACA3P, CDH5, CDH13, CTTN, RASGRP2, RAC3, ABCC3, EDNRA, RAC1, HLA-DPB1, MCM8, CHST2, CAPNS1, MADD, LAIR2, GAPDH,
MARK3, MAP1LC3B, ANG, PTGIS, MT2A, ZNF85, DDOST, SLC7A7, PER3, OPHN1, S100A13, P2RY2, CXADR, NACA, GSR, CDC25A, DNAH8, TUBE1, SLC7A6, FSCN3, MARCKS, RUNX3, COL11A2, CYP1B1, PAK1,
SLC7A1, NFKBIE, FSCN2, AGER, CASK, SUCLG2, CD34, ESR2, TPM3, HMGA2, PRSS8, NDUFAB1, PLCB4, EPO, STK25, SEMA5A, ETS1, SLC7A4, ECE2, PSG5, RELN, GLO1, DCTN2, SMPD3, COL11A2P1,
F2, IGF2, SDC4, IL18, HADHA, BEND3, PROS1, RIPK3, ANLN, TNS1, CDC27, COL4A2, MAP4K4, LGR5, LAIR1, EGR1, CLU, PAX8, EZH2, MAPK8, PRCP, AR, EGFL7, SNAP91, CD109,
CNOT2, SFTPD, C1QB, GZMA, CLDN4, FPR1, KRT20, CD2, CD40LG, PGK1, CREG1, SMARCA4, ULBP2, EGLN2, BORA, ODC1, NPY1R, ARHGDIB, PDE9A, ATG5, ABCE1, MCM3, RND3, PHB2, MMP14,
CD1E, HADHB, PHLPP1, GIPR, AGPAT2, OAS1, LAMA5, CCN5, AKT2, IL4, PDGFB, GCH1, ENO1, PRKCA, YY1, GUSB, NEU3, TYR, HEATR6, ULBP1, ATG12, REG1A, ATP2A3, PGR, NOTO,
PMS1, IKBKB, PLA2G6, MRE11, TF, GIPC1, CKB, TNXB, CYP1A2, BMI1, MDK, EGLN3, GRB2, BRCA1, PF4, RFXANK, SELENOS, TNFSF15, ITGB3, PTPN1, PNMA1, NDRG2, VWF, MMP19, KLRC3,
SET, RNASEL, ZEB1, MPZ, ITM2B, AMER1, F10, PIK3CA, FYN, RASD1, VASP, TNXA, TIRAP, WNT6, PTPN3, RARB, FOXA1, MIR21, DICER1, TFCP2, SIRT2, CD68, FOXP3, HDAC4
